Organism: Homo sapiens
Source: Enrichr library DisGeNET
Set type: genes associated with a disease
Resource: https://www.disgenet.org

Genes (9):
- DECR1 (2,4-dienoyl-CoA reductase 1)
- DHFR (dihydrofolate reductase)
- EDN1 (endothelin 1)
- GCH1 (GTP cyclohydrolase 1)
- PAH (phenylalanine hydroxylase)
- PTS (6-pyruvoyltetrahydropterin synthase)
- QDPR (quinoid dihydropteridine reductase)
- SPR (sepiapterin reductase)
- TH (tyrosine hydroxylase)

Set: Hyperphenylalaninemia, Non-Phenylketonuric
